Organism: Homo sapiens
Source: Enrichr library PFOCR Pathways 2023
Set type: genes read from a pathway figure of a published paper
Resource: https://pfocr.wikipathways.org/

Genes (14):
MAX, SRF, GCK, CD14, FLNA, NLK, DAXX, MPI, FAS, ATF2, ECSIT, TRAF6, MEF2C, GRB2

Set: PMC4997401 F5
Study: PMC4997401
